# T Cell Skin Human

Organism: Homo sapiens
Source: Enrichr library CellMarker 2024
Set type: marker genes of a cell type
Resource: http://bio-bigdata.hrbmu.edu.cn/CellMarker/

Genes (24):
CD3D, CD3E, CD3G, CD4, CD44, CD5, CD69, CD7, CD8A, CD8B, CTLA4, ENTPD1, HAVCR2, IL2, IL2RA, IL7R, ITGAE, KLRG1, LAG3, NCOR2, PDCD1, PTPRC, TIGIT, TNFRSF18
